Organism: Homo sapiens
Source: Enrichr library GO Biological Process 2026
Set type: genes annotated to a Gene Ontology biological process
Resource: http://www.geneontology.org/

Genes (15):
SH3PXD2B, NAMPT, GPR82, PGRMC2, DYRK1B, DGAT2, ARID5B, SOX8, RORC, VPS13B, SPTLC2, ABHD15, XBP1, ZNF516, LRP5

Gene set: Adipose Tissue Development (GO:0060612)
